Organism: Homo sapiens
Source: miEAA, GO Annotations indirect mature

microRNAs (72):
hsa-miR-4649-3p hsa-miR-4739 hsa-miR-769-5p hsa-miR-3162-5p hsa-miR-197-5p hsa-miR-1273h-5p hsa-miR-4692 hsa-miR-5582-5p hsa-miR-21-5p hsa-miR-3913-5p hsa-miR-3190-5p hsa-miR-6513-5p hsa-miR-6883-5p hsa-miR-6799-5p hsa-miR-564 hsa-miR-6760-5p hsa-miR-3132 hsa-miR-376a-5p hsa-miR-6779-5p hsa-miR-149-3p hsa-miR-1321 hsa-miR-6808-5p hsa-miR-1827 hsa-miR-30b-3p hsa-miR-6893-5p
hsa-miR-3929 hsa-miR-6735-3p hsa-miR-4722-5p hsa-miR-3689b-3p hsa-miR-4433a-3p hsa-miR-7160-5p hsa-miR-887-5p hsa-miR-606 hsa-miR-1288-5p hsa-miR-6788-5p hsa-miR-3689c hsa-miR-1910-3p hsa-miR-665 hsa-miR-4768-3p hsa-miR-6785-5p hsa-miR-4478 hsa-miR-4514 hsa-miR-3622a-5p hsa-miR-4786-5p hsa-miR-5186 hsa-miR-4423-3p hsa-miR-30c-2-3p hsa-miR-335-5p hsa-miR-3606-5p hsa-miR-3689a-3p
hsa-miR-6511a-5p hsa-miR-3672 hsa-miR-548s hsa-miR-409-3p hsa-miR-6780a-5p hsa-miR-4756-5p hsa-miR-6089 hsa-miR-3122 hsa-miR-6849-3p hsa-miR-16-5p hsa-miR-6884-5p hsa-miR-7106-5p hsa-miR-6864-3p hsa-miR-376a-2-5p hsa-miR-6888-5p hsa-miR-485-5p hsa-miR-450a-1-3p hsa-miR-6771-3p hsa-miR-4728-5p hsa-miR-30c-1-3p hsa-miR-940 hsa-miR-3926

microRNA set: alanine-glyoxylate transaminase activity (GO:0008453)
